Drug targets in DrugBank (Homo sapiens), drug, status and target genes

JTC-801 free base (status not stated): OPRL1
SER-100 (status not stated): OPRL1
Alfentanil (approved, illicit): OPRM1
Anileridine (approved, illicit): OPRM1
Axelopran (status not stated): OPRM1
Benzhydrocodone (approved): OPRM1
Cebranopadol (status not stated): OPRM1
Dezocine (approved): OPRM1, OPRK1
Difenoxin (approved, illicit): OPRM1
Dihydrocodeine (approved, illicit): OPRM1
Ethylmorphine (experimental, illicit): OPRM1
GSK-1521498 (status not stated): OPRM1
Levacetylmethadol (approved, withdrawn): OPRM1, CHRNB4, CHRNA3
Levopropoxyphene (withdrawn): OPRM1
Methadyl acetate (experimental, illicit): OPRM1
Methylnaltrexone (approved): OPRM1, MC4R, OPRK1
Naloxegol (approved): OPRM1
ORP-101 (status not stated): OPRM1, OPRK1
Oliceridine (approved): OPRM1
Pentazocine (approved): OPRM1, SIGMAR1, OPRK1
Trefentanil (experimental): OPRM1
V1003 (status not stated): OPRM1, OPRK1
N-(Phosphonoacetyl)-L-Ornithine (experimental): OTC
Ethylmercurithiosalicylic acid (experimental): OXCT1
Barusiban (status not stated): OXTR
Carbetocin (approved): OXTR
Epelsiban (status not stated): OXTR
Retosiban (status not stated): OXTR
Gefapixant (approved): P2RX3, P2RX2
Eslicarbazepine acetate (approved): P2RX4
AZD-9056 (status not stated): P2RX7
CE-224535 (status not stated): P2RX7
Chelerythrine (status not stated): P2RX7
JNJ-54175446 (status not stated): P2RX7
Adenosine disphosphate (status not stated): P2RY12, TRPM4, P2RY6
Cangrelor (approved): P2RY12
Clopidogrel (approved): P2RY12
Elinogrel (status not stated): P2RY12
Epoprostenol (approved): P2RY12, PTGIS, PTGIR
Prasugrel (approved): P2RY12
